# establishment or maintenance of epithelial cell apical/basal polarity (GO:0045197)

Organism: Mus musculus
Source: miEAA, GO Annotations indirect mature

microRNAs (32):
mmu-miR-26a-5p, mmu-miR-329-3p, mmu-miR-181a-5p, mmu-miR-466l-5p, mmu-miR-466q, mmu-miR-466p-3p, mmu-miR-149-5p, mmu-miR-466k, mmu-miR-362-5p, mmu-miR-669c-3p, mmu-miR-467f, mmu-miR-466f-3p, mmu-miR-466i-5p, mmu-miR-320-3p, mmu-miR-136-5p, mmu-miR-466c-3p, mmu-miR-7b-5p, mmu-miR-297a-5p, mmu-miR-466b-3p, mmu-miR-881-3p, mmu-miR-223-3p, mmu-miR-3470a, mmu-miR-30e-5p, mmu-miR-466d-5p, mmu-miR-15a-5p,
mmu-miR-3070-3p, mmu-miR-376c-3p, mmu-miR-340-5p, mmu-miR-24-3p, mmu-miR-3070-2-3p, mmu-miR-758-3p, mmu-miR-362-3p
